Gene set: GOBP_SYNAPTIC_TRANSMISSION_CHOLINERGIC
Species: Mus musculus
Database: MSigDB 2026.2.Mm, GO biological process
Description: synaptic transmission, cholinergic
Exact source: GO:0007271

Members (42):
Chrnb4, Chrna7, Chrnb2, Lypd1, Chrm3, Chrna1, Cacna1a, Htr2c, Ric3, Lynx1, Chrng, Ngfr, Hspg2, Chrna10, Dag1, Tacr1, Tacr2, Slc18a3, Chrna2, Adora2a, Anxa9, Chrna4, Camk2b, Chrnd, Chrna3,
Nalcn, Colq, Rapsn, Chrna6, Ifng, Musk, Chrne, Lama2, Htr6, App, Chrna9, Chrna5, Uts2, Chrnb3, Slc5a7, Tac1, Chrnb1
